Set: PMC11302957__F3
Species: Homo sapiens
Database: Harmonizome dataset PFOCR Pathway Figure Associations 2024
Description: Crosstalk of Hippo signal pathway with other signaling pathways to regulate YAP1 (Pathway Figure Optical Character Recognition, )
Study: PMC11302957
Link: https://pfocr.wikipathways.org/figures/PMC11302957__F3.html
Set type: pathway
Association: protein-pathway associations extracted from figures in published literature
Measurement: association by literature curation

Genes (13):
- FZD2 (frizzled class receptor 2)
- RSPO2 (R-spondin 2)
- MTOR (mechanistic target of rapamycin kinase)
- LATS1 (large tumor suppressor kinase 1)
- PDCD10 (programmed cell death 10)
- YAP1 (Yes1 associated transcriptional regulator)
- MST1 (macrophage stimulating 1)
- EGFR (epidermal growth factor receptor)
- SIX4 (SIX homeobox 4)
- PDK1 (pyruvate dehydrogenase kinase 1)
- HGF (hepatocyte growth factor)
- RDH5 (retinol dehydrogenase 5)
- SAV1 (salvador family WW domain containing protein 1)
